Disease: Systemic Lupus Erythematosus 17
Species: Rattus norvegicus
Database: Rat Genome Database disease ontology annotations
Description: An X-linked dominant autoimmune disorder characterized by onset of systemic autoinflammatory symptoms in the first decades of life. Caused by heterozygous mutation in the TLR7 gene on chromosome Xp22.
Identifier: DOID:9001314
Synonyms: SLEB17
Parent terms: is a systemic lupus erythematosus
Evidence codes: ISO sequence orthology

Genes annotated directly (1):
- Tlr7 (toll-like receptor 7): ISO from OMIM; ISO from ClinVar PMID:25741868
